Phenotype: Spastic tetraplegia
Species: Homo sapiens
Database: Human Phenotype Ontology gene annotations
Description: Spastic paralysis affecting all four limbs.
Identifier: HP:0002510
Synonyms: Spastic quadriplegia
Parent terms: is a Appendicular spasticity; is a Cerebral palsy

Genes with this phenotype in their diseases (127):
- BCL11B (BCL11 transcription factor B): immunodeficiency 49 (OMIM:617237, 1/1)
- KCNC2 (potassium voltage-gated channel subfamily C member 2): developmental and epileptic encephalopathy 103 (OMIM:619913, 1/1)
- AFG2B (AAA ATPase AFG2B): neurodevelopmental disorder with hearing loss and spasticity (OMIM:619616, 12/14)
- NDE1 (nudE neurodevelopment protein 1): NDE1-related microhydranencephaly (OMIM:605013, 2/2)
- MOCS1 (molybdenum cofactor synthesis 1): sulfite oxidase deficiency due to molybdenum cofactor deficiency type A (OMIM:252150)
- SRPX2 (sushi repeat containing protein X-linked 2): Bilateral perisylvian polymicrogyria (ORPHA:98889, occasional)
- STXBP1 (syntaxin binding protein 1): developmental and epileptic encephalopathy, 4 (OMIM:612164, 4/5); STXBP1-related developmental and epileptic encephalopathy (ORPHA:599373, very rare)
- ARSA (arylsulfatase A): metachromatic leukodystrophy, juvenile form (OMIM:250100)
- TUBA1A (tubulin alpha 1a): lissencephaly due to TUBA1A mutation (OMIM:611603, 2/6)
- RNU7-1 (RNA, U7 small nuclear 1): Aicardi-Goutieres syndrome 9 (OMIM:619487, 2/16); Aicardi-Goutières syndrome (ORPHA:51, occasional)
- EXOC2 (exocyst complex component 2): neurodevelopmental disorder with dysmorphic facies and cerebellar hypoplasia (OMIM:619306, 2/3)
- SIX6 (SIX homeobox 6): anophthalmia/microphthalmia-esophageal atresia syndrome (OMIM:206900)
- HSD17B10 (hydroxysteroid 17-beta dehydrogenase 10): HSD10 mitochondrial disease (OMIM:300438)
- WARS2 (tryptophanyl tRNA synthetase 2, mitochondrial): neurodevelopmental disorder, mitochondrial, with abnormal movements and lactic acidosis, with or without seizures (OMIM:617710, 1/1); WARS2-related combined oxidative phosphorylation defect (ORPHA:572798, occasional)
- SDHAF1 (succinate dehydrogenase complex assembly factor 1): mitochondrial complex 2 deficiency, nuclear type 2 (OMIM:619166, 7/7)
- LSM11 (LSM11, U7 small nuclear RNA associated): Aicardi-Goutières syndrome (ORPHA:51, occasional)
- DYNC1H1 (dynein cytoplasmic 1 heavy chain 1): cortical dysplasia, complex, with other brain malformations 13 (OMIM:614563, 3/8)
- ARX (aristaless related homeobox): corpus callosum agenesis-abnormal genitalia syndrome (OMIM:300004)
- TBCE (tubulin folding cofactor E): encephalopathy, progressive, with amyotrophy and optic atrophy (OMIM:617207, 2/6)
- COASY (Coenzyme A synthase): neurodegeneration with brain iron accumulation 6 (OMIM:615643, 1/2)
- NAXD (NAD(P)HX dehydratase): NAD(P)HX dehydratase deficiency (OMIM:618321, 1/6)
- WDR45B (WD repeat domain 45B): neurodevelopmental disorder with spastic quadriplegia and brain abnormalities with or without seizures (OMIM:617977, 5/6)
- SPTBN1 (spectrin beta, non-erythrocytic 1): developmental delay, impaired speech, and behavioral abnormalities (OMIM:619475, 1/29)
- APC2 (APC regulator of Wnt signaling pathway 2): cortical dysplasia, complex, with other brain malformations 10 (OMIM:618677, 3/12)
- SHQ1 (SHQ1, H/ACA ribonucleoprotein assembly factor): neurodevelopmental disorder with dystonia and seizures (OMIM:619922, 1/1)
- SLC1A4 (solute carrier family 1 member 4): spastic tetraplegia-thin corpus callosum-progressive postnatal microcephaly syndrome (OMIM:616657)
- AP4E1 (adaptor related protein complex 4 subunit epsilon 1): hereditary spastic paraplegia 51 (OMIM:613744, 2/2)
- SOX10 (SRY-box transcription factor 10): PCWH syndrome (OMIM:609136)
- ADAR (adenosine deaminase RNA specific): Aicardi-Goutières syndrome (ORPHA:51, occasional)
- DENND5A (DENN domain containing 5A): developmental and epileptic encephalopathy, 49 (OMIM:617281, 2/3)
- ALDH3A2 (aldehyde dehydrogenase 3 family member A2): Sjögren-Larsson syndrome (ORPHA:816, occasional)
- GLB1 (galactosidase beta 1): GM1 gangliosidosis type 2 (OMIM:230600)
- SLC16A2 (solute carrier family 16 member 2): Allan-Herndon-Dudley syndrome (OMIM:300523); Allan-Herndon-Dudley syndrome (ORPHA:59, occasional)
- FUCA1 (alpha-L-fucosidase 1): fucosidosis (OMIM:230000); Fucosidosis (ORPHA:349, frequent)
- MCCC1 (methylcrotonyl-CoA carboxylase subunit 1): 3-methylcrotonyl-CoA carboxylase 1 deficiency (OMIM:210200, 1/1)
- COG2 (component of oligomeric golgi complex 2): congenital disorder of glycosylation, type IIq (OMIM:617395, 1/1); COG2-CDG (ORPHA:435934, frequent)
- KANK1 (KN motif and ankyrin repeat domains 1): cerebral palsy, spastic quadriplegic, 2 (OMIM:612900)
- AP4M1 (adaptor related protein complex 4 subunit mu 1): hereditary spastic paraplegia 50 (OMIM:612936, 5/5)
- ELOVL4 (ELOVL fatty acid elongase 4): ichthyosis, spastic quadriplegia, and impaired intellectual development (OMIM:614457, 1/2)
- IFIH1 (interferon induced with helicase C domain 1): Aicardi-Goutières syndrome (ORPHA:51, occasional)
- SHMT2 (serine hydroxymethyltransferase 2): neurodevelopmental disorder with cardiomyopathy, spasticity, and brain abnormalities (OMIM:619121, 1/5)
- COLGALT1 (collagen beta(1-O)galactosyltransferase 1): brain small vessel disease 3 (OMIM:618360, 1/2)
- TANGO2 (transport and golgi organization 2 homolog): recurrent metabolic encephalomyopathic crises-rhabdomyolysis-cardiac arrhythmia-intellectual disability syndrome (OMIM:616878, occasional)
- PHGDH (phosphoglycerate dehydrogenase): 3-phosphoglycerate dehydrogenase deficiency, infantile/juvenile form (ORPHA:79351, occasional); PHGDH deficiency (OMIM:601815)
- NDUFAF5 (NADH:ubiquinone oxidoreductase complex assembly factor 5): mitochondrial complex I deficiency, nuclear type 16 (OMIM:618238, 2/2)
- RNASEH2A (ribonuclease H2 subunit A): Aicardi-Goutières syndrome (ORPHA:51, occasional)
- PPIL1 (peptidylprolyl isomerase like 1): pontocerebellar hypoplasia, type 14 (OMIM:619301, 8/9)
- GOT2 (glutamic-oxaloacetic transaminase 2): developmental and epileptic encephalopathy, 82 (OMIM:618721, 2/4)
- TBC1D20 (TBC1 domain family member 20): Warburg micro syndrome 4 (OMIM:615663)
- SOX2 (SRY-box transcription factor 2): anophthalmia/microphthalmia-esophageal atresia syndrome (OMIM:206900)
- DEGS1 (delta 4-desaturase, sphingolipid 1): leukodystrophy, hypomyelinating, 18 (OMIM:618404)
- GRIA4 (glutamate ionotropic receptor AMPA type subunit 4): neurodevelopmental disorder with or without seizures and gait abnormalities (OMIM:617864, 1/5)
- ATP6V0A1 (ATPase H+ transporting V0 subunit a1): neurodevelopmental disorder with epilepsy and brain atrophy (OMIM:619971, 1/2)
- SEPSECS (Sep (O-phosphoserine) tRNA:Sec (selenocysteine) tRNA synthase): pontocerebellar hypoplasia type 2D (OMIM:613811)
- OTUD6B (OTU deubiquitinase 6B): intellectual developmental disorder with dysmorphic facies, seizures, and distal limb anomalies (OMIM:617452, 2/12); Early-onset seizures-distal limb anomalies-facial dysmorphism-global developmental delay syndrome (ORPHA:505237, occasional)
- RPS6KC1 (ribosomal protein S6 kinase C1): neurodevelopmental disorder with spasticity, thin corpus callosum, and decreased brain white matter (OMIM:621460, 1/7)
- CYB5A (cytochrome b5 type A): Autosomal recessive methemoglobinemia (ORPHA:621, occasional)
- OSTM1 (osteoclastogenesis associated transmembrane protein 1): autosomal recessive osteopetrosis 5 (OMIM:259720)
- PRDM8 (PR/SET domain 8): early-onset Lafora body disease (OMIM:616640)
- RAB18 (RAB18, member RAS oncogene family): Warburg micro syndrome 3 (OMIM:614222)
- PDHX (pyruvate dehydrogenase complex component X): pyruvate dehydrogenase E3-binding protein deficiency (OMIM:245349)
- ALS2 (alsin Rho guanine nucleotide exchange factor ALS2): Infantile-onset ascending hereditary spastic paralysis (ORPHA:293168, very frequent); infantile-onset ascending hereditary spastic paralysis (OMIM:607225, 15/15)
- GLYCTK (glycerate kinase): D-glyceric aciduria (OMIM:220120, 1/1)
- CRNKL1 (crooked neck pre-mRNA splicing factor 1): progressive microcephaly with simplified gyral pattern and cerebellar hypoplasia (OMIM:621436, 2/2)
- MCOLN1 (mucolipin TRP cation channel 1): mucolipidosis type IV (OMIM:252650)
- CSF1R (colony stimulating factor 1 receptor): brain abnormalities, neurodegeneration, and dysosteosclerosis (OMIM:618476)
- CACNA1E (calcium voltage-gated channel subunit alpha1 E): developmental and epileptic encephalopathy, 69 (OMIM:618285, 16/30)
- KARS1 (lysyl-tRNA synthetase 1): Early-onset progressive leukoencephalopathy-central nervous system calcification-deafness-visual impairment syndrome (ORPHA:3240, frequent); leukoencephalopathy, progressive, infantile-onset, with or without deafness (OMIM:619147, 1/1)
- KIF5C (kinesin family member 5C): complex cortical dysplasia with other brain malformations 2 (OMIM:615282, 1/1)
- CDC40 (cell division cycle 40): pontocerebellar hypoplasia, type 15 (OMIM:619302, 8/9)
- CLIC2 (CLIC family member 2): X-linked intellectual disability-cardiomegaly-congestive heart failure syndrome (ORPHA:324410, occasional)
- NALCN (sodium leak channel, non-selective): hypotonia, infantile, with psychomotor retardation and characteristic facies 1 (OMIM:615419, 2/2)
- H4C5 (H4 clustered histone 5): Tessadori-Van Haaften neurodevelopmental syndrome 3 (OMIM:619950, 1/17)
- PPFIBP1 (PPFIB scaffold protein 1): neurodevelopmental disorder with seizures, microcephaly, and brain abnormalities (OMIM:620024, 6/16)
- GTF3C3 (general transcription factor IIIC subunit 3): neurodevelopmental disorder with dysmorphic facies, brain anomalies, and seizures (OMIM:621201, 1/1)
- PLA2G6 (phospholipase A2 group VI): neurodegeneration with brain iron accumulation 2A (OMIM:256600)
- SCN3A (sodium voltage-gated channel alpha subunit 3): developmental and epileptic encephalopathy, 62 (OMIM:617938, 1/6)
- FDXR (ferredoxin reductase): multiple mitochondrial dysfunctions syndrome 9B (OMIM:620887, 1/1)
- CACNA1D (calcium voltage-gated channel subunit alpha1 D): aldosterone-producing adenoma with seizures and neurological abnormalities (OMIM:615474, 1/2)
- CYB5R3 (cytochrome b5 reductase 3): Autosomal recessive methemoglobinemia (ORPHA:621, occasional)
- LIAS (lipoic acid synthetase): lipoic acid synthetase deficiency (OMIM:614462, 1/1)
- MECP2 (methyl-CpG binding protein 2): X-linked intellectual disability-psychosis-macroorchidism syndrome (OMIM:300055, 1/1)
- MINPP1 (multiple inositol-polyphosphate phosphatase 1): pontocerebellar hypoplasia, type 16 (OMIM:619527, 8/8)
- PET100 (PET100 cytochrome c oxidase chaperone): mitochondrial complex IV deficiency, nuclear type 12 (OMIM:619055, 1/10)
- RANBP2 (RAN binding protein 2): Familial acute necrotizing encephalopathy (ORPHA:88619, frequent); familial acute necrotizing encephalopathy (OMIM:608033)
- PI4KA (phosphatidylinositol 4-kinase alpha): Bilateral perisylvian polymicrogyria (ORPHA:98889, occasional)
- EPG5 (ectopic P-granules 5 autophagy tethering factor): neurodevelopmental disorder with parkinsonism or other movement abnormalities (OMIM:621506, 2/2)
- CLN8 (CLN8 transmembrane ER and ERGIC protein): Northern epilepsy (ORPHA:1947, frequent)
- ADD3 (adducin 3): cerebral palsy, spastic quadriplegic, 3 (OMIM:617008)
- COL4A2 (collagen type IV alpha 2 chain): brain small vessel disease 2A, autosomal dominant (OMIM:614483, 2/2)
- WDR73 (WD repeat domain 73): Galloway-Mowat syndrome 1 (OMIM:251300, occasional)
- MTFMT (mitochondrial methionyl-tRNA formyltransferase): nuclear type mitochondrial complex I deficiency 27 (OMIM:618248, 1/2)
- NDUFAF4 (NADH:ubiquinone oxidoreductase complex assembly factor 4): mitochondrial complex I deficiency, nuclear type 15 (OMIM:618237)
- TUBG1 (tubulin gamma 1): complex cortical dysplasia with other brain malformations 4 (OMIM:615412, 2/3)
- TUBB3 (tubulin beta 3 class III): Cortical dysgenesis with pontocerebellar hypoplasia due to TUBB3 mutation (ORPHA:300570, occasional)
- DTYMK (deoxythymidylate kinase): neurodegeneration, childhood-onset, with progressive microcephaly (OMIM:619847, 1/2)
- KIF2A (kinesin family member 2A): complex cortical dysplasia with other brain malformations 3 (OMIM:615411)
- SPOUT1 (SPOUT domain containing methyltransferase 1): neurodevelopmental disorder with poor growth, seizures, and brain abnormalities (OMIM:621154, 1/1)
- CTNNA2 (catenin alpha 2): cortical dysplasia, complex, with other brain malformations 9 (OMIM:618174, 4/7)
- SLC19A3 (solute carrier family 19 member 3): Infantile spasms-psychomotor retardation-progressive brain atrophy-basal ganglia disease syndrome (ORPHA:263410, occasional)
- SEC31A (SEC31 homolog A, COPII component): neurodevelopmental disorder with spastic quadriplegia, optic atrophy, seizures, and structural brain anomalies (OMIM:618651, 2/2)
- SAMHD1 (SAM and HD domain containing deoxynucleoside triphosphate triphosphohydrolase 1): Aicardi-Goutières syndrome (ORPHA:51, occasional)
- TMX2 (thioredoxin related transmembrane protein 2): neurodevelopmental disorder with microcephaly, cortical malformations, and spasticity (OMIM:618730, 8/8)
- IBA57 (iron-sulfur cluster assembly factor IBA57): multiple mitochondrial dysfunctions syndrome 3 (OMIM:615330)
- DPH5 (diphthamide biosynthesis 5): neurodevelopmental disorder with short stature, prominent forehead, and feeding difficulties (OMIM:620070, 1/5)
- MOCS2 (molybdenum cofactor synthesis 2): sulfite oxidase deficiency due to molybdenum cofactor deficiency type B1 (OMIM:252160, 1/1)
- ASNS (asparagine synthetase (glutamine-hydrolyzing)): congenital microcephaly - severe encephalopathy - progressive cerebral atrophy syndrome (OMIM:615574, 1/1)
- MRPS22 (mitochondrial ribosomal protein S22): hypotonia with lactic acidemia and hyperammonemia (OMIM:611719)
- RNASEH2B (ribonuclease H2 subunit B): Aicardi-Goutières syndrome (ORPHA:51, occasional)
- NFU1 (NFU1 iron-sulfur cluster scaffold): hereditary spastic paraplegia 93 (OMIM:620938, 1/1)
- ATP13A2 (ATPase cation transporting 13A2): autosomal recessive spastic paraplegia type 78 (OMIM:617225, 2/6)
- PRDM13 (PR/SET domain 13): pontocerebellar hypoplasia, IIA 17 (OMIM:619909, 2/4)
- PIGA (phosphatidylinositol glycan anchor biosynthesis class A): multiple congenital anomalies-hypotonia-seizures syndrome 2 (OMIM:300868, 2/2)
- ANKLE2 (ankyrin repeat and LEM domain containing 2): microcephaly 16, primary, autosomal recessive (OMIM:616681, 1/1)
- SYNJ1 (synaptojanin 1): developmental and epileptic encephalopathy, 53 (OMIM:617389, 5/7)
- YIF1B (Yip1 interacting factor homolog B, membrane trafficking protein): Kaya-Barakat-Masson syndrome (OMIM:619125, 1/6)
- GSX2 (GS homeobox 2): diencephalic-mesencephalic junction dysplasia syndrome 2 (OMIM:618646, 2/2)
- RNASEH2C (ribonuclease H2 subunit C): Aicardi-Goutières syndrome (ORPHA:51, occasional)
- ADGRG1 (adhesion G protein-coupled receptor G1): Bilateral perisylvian polymicrogyria (ORPHA:98889, occasional)
- SPTAN1 (spectrin alpha, non-erythrocytic 1): developmental and epileptic encephalopathy, 5 (OMIM:613477, 3/3)
- PCDH12 (protocadherin 12): diencephalic-mesencephalic junction dysplasia syndrome 1 (OMIM:251280)
- SCN2A (sodium voltage-gated channel alpha subunit 2): developmental and epileptic encephalopathy, 11 (OMIM:613721)
- TREX1 (three prime repair exonuclease 1): Aicardi-Goutières syndrome (ORPHA:51, occasional)
- GRIN1 (glutamate ionotropic receptor NMDA type subunit 1): Bilateral generalized polymicrogyria (ORPHA:208447, frequent)
- PSMC1 (proteasome 26S subunit, ATPase 1): neurodevelopmental disorder with poor growth, spastic tetraplegia, and hearing loss (OMIM:620071, 3/3)
- VPS53 (VPS53 subunit of GARP complex): pontocerebellar hypoplasia type 2E (OMIM:615851, 10/10)
- AUH (AU RNA binding methylglutaconyl-CoA hydratase): 3-methylglutaconic aciduria type 1 (OMIM:250950)
